Organism: Homo sapiens
Source: Harmonizome dataset Pathway Commons Protein-Protein Interactions
Set type: interacting protein
Association: protein-protein associations from low-throughput or high-throughput protein-protein interaction data
Measurement: association by data aggregation

Genes (35):
ACAD9, ASB13, ASB16, ASB4, ASB5, ASB6, ASB7, ASB8, ASB9, ELAVL1, EP300, EPAS1, FBF1, FEM1B, GABPB2, HDAC1, HDAC2, HDAC3, HDAC7, HIF1A, HNF4A, INVS, NFKB1, NHERF2, NUP155,
OTUD7B, SIAH1, TNKS, TNKS2, TRPV4, UACA, UBC, UBD, UBE3A, VHL

Gene set: HIF1AN
hypoxia inducible factor 1, alpha subunit inhibitor.  (NCBI Entrez Gene Database, 55662)
Link: http://www.ncbi.nlm.nih.gov/gene/55662
